# substance K receptor activity

Organism: Canis lupus familiaris
Source: Gene Ontology annotations
Aspect: molecular function
Evidence codes: IBA biological aspect of ancestor; IEA electronic annotation

Combining with substance K, the peptide His-Lys-Thr-Asp-Ser-Phe-Val-Gly-Leu-Met, to initiate a change in cell activity.

Genes annotated directly (1):
- TACR2 (tachykinin receptor 2): enables, IBA; IEA

Identifier: GO:0016497
Synonyms: neurokinin A receptor activity; neuromedin L receptor activity
Parent terms: is a tachykinin receptor activity
